Organism: Candida albicans SC5314
Source: Gene Ontology annotations
Aspect: molecular function
Evidence codes: IEA electronic annotation

Genes annotated directly (2):
- CAALFM_C111890WA (uncharacterized protein): enables, IEA
- TSA1B (Tsa1bp): enables, IEA

Further genes annotated to more specific terms (7):
- AHP1 (thioredoxin peroxidase)
- AHP2 (Ahp2p)
- DOT5 (thioredoxin peroxidase)
- GPX31
- PRX1 (thioredoxin peroxidase)
- TRP99 (Trp99p)
- TSA1 (thioredoxin peroxidase)

GO term: peroxiredoxin activity
Catalysis of the reaction: [protein]-dithol + ROOH = [protein]-disulfide + H2O + ROH.
Identifier: GO:0051920
Synonyms: PRDX activity; Prx activity
Parent terms: is a peroxidase activity
Child terms with annotated genes: NADH-dependent peroxiredoxin activity (1); thioredoxin-dependent peroxiredoxin activity (8)
